Organism: Homo sapiens
Source: DGIdb

Targets (8):
- CHRM2 (cholinergic receptor muscarinic 2): inhibitor; ChEMBL, GuideToPharmacology, TEND, TdgClinicalTrial
- CHRM3 (cholinergic receptor muscarinic 3): inhibitor; ChEMBL, GuideToPharmacology, TEND, TdgClinicalTrial
- KCNH2 (potassium voltage-gated channel subfamily H member 2): DTC
- CYP2D6 (cytochrome P450 family 2 subfamily D member 6 (gene/pseudogene)): DTC
- CHRM1 (cholinergic receptor muscarinic 1): inhibitor; GuideToPharmacology, TEND, TdgClinicalTrial
- CYP3A4 (cytochrome P450 family 3 subfamily A member 4): DTC
- CHRM4 (cholinergic receptor muscarinic 4): inhibitor; GuideToPharmacology
- CHRM5 (cholinergic receptor muscarinic 5): inhibitor; GuideToPharmacology

Compound: OXYBUTYNIN
